Kinase: ATM (ATM serine/threonine kinase)
Species: Homo sapiens
Database: KEA3, PIPs library
Content: binding partners predicted by PIPs

Interacting proteins (16):
RAD50 PLCG1 RAPGEF6 CBLB GRB2 STAT4 YWHAZ EFNB2 BARD1 SMC3 SH3KBP1 EPRS1 TXK H3-3A ATR H4C1
